Organism: Homo sapiens
Source: Enrichr library Rare Diseases AutoRIF Gene Lists
Set type: genes associated with a disease
Resource: https://amp.pharm.mssm.edu/geneshot/

Genes (73):
ABCA1, ABCG5, ABR, ANGPTL3, ANGPTL4, APOA5, APOB, APOC2, APOE, APTX, ARFRP1, ARL1, BORA, CAD, CD1A, CD1B, CD1C, CD1D, CD36, CETP, CFP, CIC, CRB3, CTNS, ERG,
F2, FABP1, FABP2, FAS, FH, G6PD, GLA, GPIHBP1, HLA-B, HP, KCNN4, KEL, LAPTM4A, LAT, LCAT, LDLR, LDLRAP1, LMF1, LPA, LPL, MAG, MARS1, MOK, MTTP, NEUROG3,
NOTO, NPC1L1, PANK2, PCSK9, POMC, PRKN, REN, RHO, RPE, SACS, SAR1B, SCARB1, SLC4A1, SMPD1, SREBF1, SREBF2, SRI, TFPI, TG, TTPA, VIT, VPS13A, XK

Set: Abetalipoproteinemia
